microRNA set: GO0043206 fibril organization
Species: Rattus norvegicus
Database: miEAA, miRWalk GO mature

microRNAs (1):
- rno-miR-29b-3p
